BIOCARTA_BAD_PATHWAY
Rattus norvegicus, MSigDB C2, Enrichment Map gene sets

Note: members projected from human orthologs

Genes (21):
Adcy1, Akt1, Bad, Bax, Bcl2, Csf2rb, Igf1, Igf1r, Il3ra, Kit, Kitlg, Mapk1, Mapk3, Pik3cg, Pik3r1, Prkacb, Prkar1b, Prkar2a, Prkar2b, Rps6ka1, Ywhah
